Gene list: CSH1 CSH2 positive cells in Lung
Species: Homo sapiens
Database: Enrichr library Descartes Cell Types and Tissue 2021
Set type: marker genes of a cell type
Resource: https://descartes.brotmanbaty.org/bbi/human-gene-expression-during-development/

Genes (247):
A2M-AS1, ACAD9, ACO1, ADAM12, AKR1B1, ALG2, ALKBH2, ALKBH8, ANGPT2, ANGPTL4, ANKRD40, APOB, ASF1A, ATXN1L, BBOX1, BOK, C15orf40, C21orf91, C21orf91-OT1, C2orf69, CABYR, CCAR2, CCNDBP1, CDKN1C, CDO1,
CENPL, CENPV, CEP152, CERCAM, CGA, CHD8, CHODL, CILP, CNKSR1, CNNM3, CNOT3, COBLL1, COPS9, COQ7, CSH1, CSH2, CTSL, CYP11A1, CYP19A1, CYP1B1-AS1, CYTH3, DDIT3, DHX32, DLX3, DLX4,
DMAP1, DNAJC30, DOLK, DUSP9, E4F1, EBI3, EED, EFCAB8, EFHD1, EML2, ENPEP, EPHA1, ETAA1, EVA1B, FAM131A, FSBP, FXN, GABPB1, GDA, GLDN, GNGT1, GPAM, GPATCH11, GTF2H2, GTF2H2C,
HARS1, HNRNPA1L3, HNRNPA3P6, HNRNPD, HSD11B2, HSD17B1, HSF2, ILF2, KAT7, KCNJ14, KISS1, KMO, KNSTRN, L3MBTL1, LENG9, LGR5, LIN28B, LINC00407, LINC00689, LLGL1, LRP2, LSM10, LVRN, LZTS2, MAP3K12,
MARCHF9, MAT2A, MBD6, METTL5, MMP11, MRGPRF, MRPL48, MSH6, MSX1, MTMR10, NDST2, NFU1, NHLRC1, NKIRAS1, NOP14-AS1, NUFIP2, OFCC1, OGDH, P2RX4, P2RY11, P2RY2, PAPPA, PCGF1, PDCL3, PDE6A,
PEG3, PEX12, PGF, PGP, PHLDA2, PLAC1, PLAC4, PLCE1-AS1, POLR2D, POLR2J2, POU6F1, PPAT, PPIL2, PPP1R10, PRDM11, PREB, PSG1, PSG5, PSMD3, QNG1, RAB11B-AS1, RAB23, RAC3, RNF128, RNF14,
RNU6-118P, RPL13AP5, RPS15AP1, RPS23P8, RTEL1, RTN4IP1, SARS2, SDC1, SEC61G, SEMA3B, SEMA3F, SEMA5B, SEMA7A, SENP3, SGPP1, SH3GLB2, SLC13A4, SLC16A4, SLC23A3, SLC25A32, SLC25A35, SLC2A1, SLC35B2, SLC39A9, SLC52A1,
SLC68A1, SLC6A4, SNAI1, SNRPA1, SPINDOC, SPIRE2, SPTLC3, ST3GAL4, STARD4, STRA6, SUPV3L1, SYDE1, SYT12, TARS1, TBC1D24, TBCEL, TCAF2P1, TEX261, TFAM, TFPI2, TFPT, TGM2, TIGD2, TIMM17A, TIMM50,
TIPIN, TM2D2, TMEM101, TMEM102, TMEM192, TNFRSF12A, TNKS2-DT, TP53I13, TPRXL, TPTEP1, TRAFD1, TRMT61A, TRPV6, TSEN34, TTPAL, TWIST1, TXNDC15, UBL7-DT, UEVLD, UNC119, UPP1, USP14, USP43, VGLL3, VPS16,
WAPL, Y RNA, YKT6, ZBED8L, ZBTB14, ZDHHC16, ZFAND1, ZFYVE28, ZNF138, ZNF268, ZNF280C, ZNF319, ZNF333, ZNF343, ZNF587, ZNF616, ZNF703, ZNF74, ZNF763, ZNF839, ZNF880, ZSWIM9
